Organism: Danio rerio
Source: Gene Ontology annotations
Aspect: biological process
Evidence codes: IBA biological aspect of ancestor

Genes annotated directly (1):
- ada (adenosine deaminase): involved in, IBA

GO term: hypoxanthine salvage
Any process that generates hypoxanthine, 6-hydroxy purine, from derivatives of it without de novo synthesis.
Identifier: GO:0043103
Parent terms: is a purine nucleobase salvage; is a hypoxanthine biosynthetic process
